microRNA set: late endosome membrane (GO:0031902)
Species: Homo sapiens
Database: miEAA, GO Annotations indirect mature

microRNAs (779):
hsa-let-7a-5p, hsa-let-7b-5p, hsa-let-7c-3p, hsa-let-7c-5p, hsa-let-7d-5p, hsa-let-7e-5p, hsa-let-7f-5p, hsa-let-7g-5p, hsa-let-7i-5p, hsa-miR-1-3p, hsa-miR-100-5p, hsa-miR-101-3p, hsa-miR-101-5p, hsa-miR-103a-3p, hsa-miR-106a-3p, hsa-miR-106a-5p, hsa-miR-106b-5p, hsa-miR-107, hsa-miR-10a-5p, hsa-miR-10b-5p, hsa-miR-1183, hsa-miR-1184, hsa-miR-1199-3p, hsa-miR-1200, hsa-miR-122-5p,
hsa-miR-1224-5p, hsa-miR-1227-3p, hsa-miR-1228-3p, hsa-miR-122b-5p, hsa-miR-1233-5p, hsa-miR-1236-3p, hsa-miR-124-3p, hsa-miR-124-5p, hsa-miR-1249-5p, hsa-miR-1250-3p, hsa-miR-1251-5p, hsa-miR-1253, hsa-miR-1257, hsa-miR-125a-3p, hsa-miR-125a-5p, hsa-miR-125b-5p, hsa-miR-126-5p, hsa-miR-1260b, hsa-miR-1268a, hsa-miR-1268b, hsa-miR-1273h-5p, hsa-miR-1276, hsa-miR-128-3p, hsa-miR-1284, hsa-miR-1285-3p,
hsa-miR-1287-3p, hsa-miR-1287-5p, hsa-miR-129-5p, hsa-miR-1295b-5p, hsa-miR-1301-3p, hsa-miR-1304-3p, hsa-miR-1304-5p, hsa-miR-1307-3p, hsa-miR-130a-3p, hsa-miR-130b-3p, hsa-miR-130b-5p, hsa-miR-132-3p, hsa-miR-1321, hsa-miR-133a-3p, hsa-miR-133b, hsa-miR-136-5p, hsa-miR-137-3p, hsa-miR-140-3p, hsa-miR-141-3p, hsa-miR-141-5p, hsa-miR-142-5p, hsa-miR-143-5p, hsa-miR-144-5p, hsa-miR-146a-5p, hsa-miR-146b-5p,
hsa-miR-148a-3p, hsa-miR-148a-5p, hsa-miR-148b-3p, hsa-miR-149-3p, hsa-miR-150-5p, hsa-miR-153-5p, hsa-miR-1537-3p, hsa-miR-155-5p, hsa-miR-15a-5p, hsa-miR-15b-5p, hsa-miR-16-5p, hsa-miR-17-5p, hsa-miR-181a-5p, hsa-miR-181b-5p, hsa-miR-181c-5p, hsa-miR-181d-5p, hsa-miR-182-3p, hsa-miR-182-5p, hsa-miR-1827, hsa-miR-183-5p, hsa-miR-185-5p, hsa-miR-186-5p, hsa-miR-188-3p, hsa-miR-18a-3p, hsa-miR-18b-5p,
hsa-miR-1908-3p, hsa-miR-1909-3p, hsa-miR-190a-3p, hsa-miR-1910-3p, hsa-miR-1912-3p, hsa-miR-1915-3p, hsa-miR-192-5p, hsa-miR-193a-3p, hsa-miR-193b-3p, hsa-miR-195-5p, hsa-miR-196a-3p, hsa-miR-197-3p, hsa-miR-1972, hsa-miR-1976, hsa-miR-19b-3p, hsa-miR-200a-3p, hsa-miR-200b-3p, hsa-miR-200c-3p, hsa-miR-200c-5p, hsa-miR-202-5p, hsa-miR-203b-3p, hsa-miR-204-5p, hsa-miR-205-3p, hsa-miR-205-5p, hsa-miR-2053,
hsa-miR-206, hsa-miR-20a-5p, hsa-miR-20b-3p, hsa-miR-20b-5p, hsa-miR-21-5p, hsa-miR-211-3p, hsa-miR-211-5p, hsa-miR-2115-5p, hsa-miR-214-3p, hsa-miR-215-5p, hsa-miR-216a-3p, hsa-miR-216b-3p, hsa-miR-218-5p, hsa-miR-219a-2-3p, hsa-miR-219b-3p, hsa-miR-22-5p, hsa-miR-221-3p, hsa-miR-222-3p, hsa-miR-2278, hsa-miR-2355-3p, hsa-miR-24-3p, hsa-miR-2467-5p, hsa-miR-25-3p, hsa-miR-2682-5p, hsa-miR-26a-5p,
hsa-miR-26b-5p, hsa-miR-27a-3p, hsa-miR-27b-3p, hsa-miR-28-3p, hsa-miR-296-5p, hsa-miR-299-3p, hsa-miR-300, hsa-miR-301a-3p, hsa-miR-301b-3p, hsa-miR-302a-5p, hsa-miR-302c-3p, hsa-miR-3074-5p, hsa-miR-30a-5p, hsa-miR-30b-3p, hsa-miR-30b-5p, hsa-miR-30c-1-3p, hsa-miR-30c-2-3p, hsa-miR-30c-5p, hsa-miR-30d-5p, hsa-miR-30e-5p, hsa-miR-31-5p, hsa-miR-3120-3p, hsa-miR-3121-3p, hsa-miR-3122, hsa-miR-3124-5p,
hsa-miR-3125, hsa-miR-3126-5p, hsa-miR-3127-3p, hsa-miR-3133, hsa-miR-3135b, hsa-miR-3137, hsa-miR-3138, hsa-miR-3140-5p, hsa-miR-3141, hsa-miR-3144-3p, hsa-miR-3145-3p, hsa-miR-3148, hsa-miR-3150b-3p, hsa-miR-3152-3p, hsa-miR-3153, hsa-miR-3155a, hsa-miR-3155b, hsa-miR-3160-3p, hsa-miR-3163, hsa-miR-3173-3p, hsa-miR-3174, hsa-miR-3175, hsa-miR-3177-5p, hsa-miR-3183, hsa-miR-3187-3p,
hsa-miR-3187-5p, hsa-miR-3190-5p, hsa-miR-3191-5p, hsa-miR-3194-5p, hsa-miR-32-3p, hsa-miR-32-5p, hsa-miR-3200-5p, hsa-miR-320a-3p, hsa-miR-324-3p, hsa-miR-324-5p, hsa-miR-325, hsa-miR-326, hsa-miR-328-3p, hsa-miR-329-3p, hsa-miR-330-5p, hsa-miR-331-3p, hsa-miR-335-3p, hsa-miR-335-5p, hsa-miR-337-3p, hsa-miR-339-5p, hsa-miR-33a-5p, hsa-miR-340-5p, hsa-miR-342-3p, hsa-miR-345-3p, hsa-miR-34a-3p,
hsa-miR-34b-5p, hsa-miR-3606-3p, hsa-miR-3609, hsa-miR-3613-3p, hsa-miR-3614-3p, hsa-miR-3614-5p, hsa-miR-3617-3p, hsa-miR-3619-5p, hsa-miR-362-3p, hsa-miR-363-3p, hsa-miR-363-5p, hsa-miR-3649, hsa-miR-3650, hsa-miR-3652, hsa-miR-3658, hsa-miR-3659, hsa-miR-365a-3p, hsa-miR-3663-5p, hsa-miR-3666, hsa-miR-3667-5p, hsa-miR-367-3p, hsa-miR-3680-3p, hsa-miR-3681-3p, hsa-miR-3685, hsa-miR-3688-5p,
hsa-miR-3689a-3p, hsa-miR-3689b-3p, hsa-miR-3689c, hsa-miR-3689d, hsa-miR-370-3p, hsa-miR-3713, hsa-miR-3714, hsa-miR-374a-5p, hsa-miR-374b-5p, hsa-miR-375-3p, hsa-miR-376a-3p, hsa-miR-377-3p, hsa-miR-378a-5p, hsa-miR-378g, hsa-miR-378j, hsa-miR-381-3p, hsa-miR-383-3p, hsa-miR-383-5p, hsa-miR-384, hsa-miR-3913-5p, hsa-miR-3914, hsa-miR-3915, hsa-miR-3916, hsa-miR-3919, hsa-miR-3923,
hsa-miR-3925-5p, hsa-miR-3926, hsa-miR-3927-3p, hsa-miR-3928-3p, hsa-miR-3929, hsa-miR-3936, hsa-miR-3941, hsa-miR-3942-3p, hsa-miR-3943, hsa-miR-3977, hsa-miR-3978, hsa-miR-410-3p, hsa-miR-412-3p, hsa-miR-423-3p, hsa-miR-423-5p, hsa-miR-424-5p, hsa-miR-425-5p, hsa-miR-4251, hsa-miR-4252, hsa-miR-4262, hsa-miR-4263, hsa-miR-4265, hsa-miR-4267, hsa-miR-4270, hsa-miR-4277,
hsa-miR-4279, hsa-miR-4282, hsa-miR-4286, hsa-miR-4287, hsa-miR-429, hsa-miR-4293, hsa-miR-4295, hsa-miR-4296, hsa-miR-4297, hsa-miR-4306, hsa-miR-4311, hsa-miR-4319, hsa-miR-4322, hsa-miR-4324, hsa-miR-4329, hsa-miR-4418, hsa-miR-4421, hsa-miR-4423-3p, hsa-miR-4423-5p, hsa-miR-4424, hsa-miR-4427, hsa-miR-4428, hsa-miR-4430, hsa-miR-4433b-3p, hsa-miR-4434,
hsa-miR-4435, hsa-miR-4437, hsa-miR-4438, hsa-miR-4441, hsa-miR-4446-5p, hsa-miR-4447, hsa-miR-4451, hsa-miR-4452, hsa-miR-4458, hsa-miR-4462, hsa-miR-4464, hsa-miR-4466, hsa-miR-4470, hsa-miR-4472, hsa-miR-4473, hsa-miR-4476, hsa-miR-4478, hsa-miR-4480, hsa-miR-4486, hsa-miR-4487, hsa-miR-4491, hsa-miR-4495, hsa-miR-4496, hsa-miR-4497, hsa-miR-449b-3p,
hsa-miR-449c-5p, hsa-miR-4500, hsa-miR-450a-1-3p, hsa-miR-450b-5p, hsa-miR-4510, hsa-miR-4516, hsa-miR-451b, hsa-miR-452-3p, hsa-miR-4520-3p, hsa-miR-4524b-3p, hsa-miR-4531, hsa-miR-4537, hsa-miR-454-3p, hsa-miR-455-3p, hsa-miR-455-5p, hsa-miR-4633-3p, hsa-miR-4634, hsa-miR-4638-5p, hsa-miR-4643, hsa-miR-4644, hsa-miR-4648, hsa-miR-4649-3p, hsa-miR-4650-5p, hsa-miR-4651, hsa-miR-4655-5p,
hsa-miR-4657, hsa-miR-4659a-3p, hsa-miR-4659b-3p, hsa-miR-466, hsa-miR-4662a-5p, hsa-miR-4666a-3p, hsa-miR-4671-3p, hsa-miR-4676-5p, hsa-miR-4679, hsa-miR-4680-3p, hsa-miR-4685-3p, hsa-miR-4685-5p, hsa-miR-4689, hsa-miR-4691-3p, hsa-miR-4693-3p, hsa-miR-4695-3p, hsa-miR-4696, hsa-miR-4698, hsa-miR-4699-5p, hsa-miR-4700-3p, hsa-miR-4701-5p, hsa-miR-4704-5p, hsa-miR-4712-3p, hsa-miR-4714-3p, hsa-miR-4722-3p,
hsa-miR-4722-5p, hsa-miR-4723-3p, hsa-miR-4725-5p, hsa-miR-4726-3p, hsa-miR-4728-5p, hsa-miR-4729, hsa-miR-4732-3p, hsa-miR-4732-5p, hsa-miR-4733-5p, hsa-miR-4735-5p, hsa-miR-4736, hsa-miR-4739, hsa-miR-4746-3p, hsa-miR-4748, hsa-miR-4753-3p, hsa-miR-4755-3p, hsa-miR-4755-5p, hsa-miR-4756-3p, hsa-miR-4756-5p, hsa-miR-4763-5p, hsa-miR-4766-5p, hsa-miR-4768-3p, hsa-miR-4768-5p, hsa-miR-4769-3p, hsa-miR-4775,
hsa-miR-4778-3p, hsa-miR-4779, hsa-miR-4781-3p, hsa-miR-4784, hsa-miR-4786-3p, hsa-miR-4789-3p, hsa-miR-4789-5p, hsa-miR-4790-3p, hsa-miR-4793-3p, hsa-miR-4795-3p, hsa-miR-4795-5p, hsa-miR-4799-5p, hsa-miR-484, hsa-miR-485-5p, hsa-miR-488-5p, hsa-miR-489-3p, hsa-miR-496, hsa-miR-497-5p, hsa-miR-498-5p, hsa-miR-5002-5p, hsa-miR-5006-3p, hsa-miR-5009-3p, hsa-miR-500b-3p, hsa-miR-501-5p, hsa-miR-5011-3p,
hsa-miR-5011-5p, hsa-miR-502-5p, hsa-miR-504-3p, hsa-miR-5047, hsa-miR-505-5p, hsa-miR-507, hsa-miR-508-3p, hsa-miR-508-5p, hsa-miR-5087, hsa-miR-5089-5p, hsa-miR-509-3-5p, hsa-miR-509-5p, hsa-miR-512-3p, hsa-miR-513a-3p, hsa-miR-513c-3p, hsa-miR-513c-5p, hsa-miR-514a-3p, hsa-miR-514b-3p, hsa-miR-514b-5p, hsa-miR-516a-3p, hsa-miR-516b-3p, hsa-miR-516b-5p, hsa-miR-5186, hsa-miR-5189-5p, hsa-miR-518a-5p,
hsa-miR-518c-5p, hsa-miR-519a-3p, hsa-miR-519b-3p, hsa-miR-519c-3p, hsa-miR-519d-3p, hsa-miR-520b-3p, hsa-miR-520d-5p, hsa-miR-520f-3p, hsa-miR-524-5p, hsa-miR-526b-3p, hsa-miR-527, hsa-miR-532-5p, hsa-miR-539-5p, hsa-miR-544b, hsa-miR-545-3p, hsa-miR-548a-3p, hsa-miR-548ac, hsa-miR-548ae-3p, hsa-miR-548ag, hsa-miR-548ah-3p, hsa-miR-548ah-5p, hsa-miR-548ai, hsa-miR-548aj-3p, hsa-miR-548aj-5p, hsa-miR-548am-3p,
hsa-miR-548aq-3p, hsa-miR-548ar-3p, hsa-miR-548av-3p, hsa-miR-548aw, hsa-miR-548az-3p, hsa-miR-548az-5p, hsa-miR-548ba, hsa-miR-548bb-3p, hsa-miR-548c-3p, hsa-miR-548d-3p, hsa-miR-548e-3p, hsa-miR-548f-3p, hsa-miR-548f-5p, hsa-miR-548g-3p, hsa-miR-548g-5p, hsa-miR-548h-3p, hsa-miR-548j-3p, hsa-miR-548l, hsa-miR-548n, hsa-miR-548p, hsa-miR-548s, hsa-miR-548t-5p, hsa-miR-548x-3p, hsa-miR-548x-5p, hsa-miR-548z,
hsa-miR-550a-3p, hsa-miR-550b-2-5p, hsa-miR-551b-5p, hsa-miR-554, hsa-miR-557, hsa-miR-5580-5p, hsa-miR-5581-5p, hsa-miR-5582-3p, hsa-miR-5584-3p, hsa-miR-5584-5p, hsa-miR-5586-3p, hsa-miR-5588-3p, hsa-miR-5589-3p, hsa-miR-5590-3p, hsa-miR-5590-5p, hsa-miR-5591-3p, hsa-miR-561-5p, hsa-miR-5681a, hsa-miR-5684, hsa-miR-5689, hsa-miR-5692a, hsa-miR-5694, hsa-miR-5696, hsa-miR-5699-3p, hsa-miR-570-5p,
hsa-miR-5702, hsa-miR-5703, hsa-miR-574-5p, hsa-miR-575, hsa-miR-576-5p, hsa-miR-579-3p, hsa-miR-580-3p, hsa-miR-582-5p, hsa-miR-583, hsa-miR-584-3p, hsa-miR-588, hsa-miR-589-5p, hsa-miR-590-3p, hsa-miR-593-3p, hsa-miR-595, hsa-miR-596, hsa-miR-603, hsa-miR-605-3p, hsa-miR-606, hsa-miR-6076, hsa-miR-608, hsa-miR-612, hsa-miR-6124, hsa-miR-6127, hsa-miR-6129,
hsa-miR-6130, hsa-miR-6131, hsa-miR-6133, hsa-miR-6134, hsa-miR-615-3p, hsa-miR-619-5p, hsa-miR-623, hsa-miR-627-3p, hsa-miR-627-5p, hsa-miR-630, hsa-miR-646, hsa-miR-6500-3p, hsa-miR-6500-5p, hsa-miR-6501-3p, hsa-miR-6501-5p, hsa-miR-6504-3p, hsa-miR-6506-5p, hsa-miR-651-3p, hsa-miR-6510-5p, hsa-miR-6511a-3p, hsa-miR-6511a-5p, hsa-miR-6511b-3p, hsa-miR-6511b-5p, hsa-miR-6512-3p, hsa-miR-6513-3p,
hsa-miR-6513-5p, hsa-miR-6515-3p, hsa-miR-6516-5p, hsa-miR-652-3p, hsa-miR-655-5p, hsa-miR-656-3p, hsa-miR-660-5p, hsa-miR-661, hsa-miR-664b-3p, hsa-miR-665, hsa-miR-670-5p, hsa-miR-6720-5p, hsa-miR-6722-3p, hsa-miR-6724-5p, hsa-miR-6727-3p, hsa-miR-6727-5p, hsa-miR-6729-3p, hsa-miR-6731-5p, hsa-miR-6733-5p, hsa-miR-6736-3p, hsa-miR-6739-5p, hsa-miR-6745, hsa-miR-6746-3p, hsa-miR-6747-3p, hsa-miR-6748-3p,
hsa-miR-6748-5p, hsa-miR-675-5p, hsa-miR-6751-5p, hsa-miR-6752-5p, hsa-miR-6754-3p, hsa-miR-6754-5p, hsa-miR-6756-3p, hsa-miR-6758-5p, hsa-miR-6759-5p, hsa-miR-676-3p, hsa-miR-6760-5p, hsa-miR-6761-5p, hsa-miR-6764-3p, hsa-miR-6764-5p, hsa-miR-6768-5p, hsa-miR-6769b-3p, hsa-miR-6770-5p, hsa-miR-6771-3p, hsa-miR-6773-5p, hsa-miR-6777-5p, hsa-miR-6778-3p, hsa-miR-6778-5p, hsa-miR-6779-5p, hsa-miR-6780a-5p, hsa-miR-6783-5p,
hsa-miR-6785-5p, hsa-miR-6786-5p, hsa-miR-6787-3p, hsa-miR-6788-5p, hsa-miR-6792-5p, hsa-miR-6793-3p, hsa-miR-6793-5p, hsa-miR-6796-3p, hsa-miR-6797-3p, hsa-miR-6797-5p, hsa-miR-6799-5p, hsa-miR-6802-3p, hsa-miR-6803-5p, hsa-miR-6806-5p, hsa-miR-6807-5p, hsa-miR-6808-5p, hsa-miR-6809-3p, hsa-miR-6809-5p, hsa-miR-6811-5p, hsa-miR-6812-3p, hsa-miR-6815-3p, hsa-miR-6817-3p, hsa-miR-6817-5p, hsa-miR-6824-3p, hsa-miR-6824-5p,
hsa-miR-6825-5p, hsa-miR-6826-3p, hsa-miR-6830-5p, hsa-miR-6831-5p, hsa-miR-6832-3p, hsa-miR-6832-5p, hsa-miR-6833-3p, hsa-miR-6835-5p, hsa-miR-6837-3p, hsa-miR-6837-5p, hsa-miR-6838-5p, hsa-miR-6839-5p, hsa-miR-6842-5p, hsa-miR-6843-3p, hsa-miR-6844, hsa-miR-6847-3p, hsa-miR-6848-3p, hsa-miR-6849-3p, hsa-miR-6851-5p, hsa-miR-6853-5p, hsa-miR-6854-5p, hsa-miR-6856-5p, hsa-miR-6858-3p, hsa-miR-6858-5p, hsa-miR-6859-5p,
hsa-miR-6860, hsa-miR-6867-5p, hsa-miR-6873-3p, hsa-miR-6873-5p, hsa-miR-6874-5p, hsa-miR-6875-3p, hsa-miR-6875-5p, hsa-miR-6876-5p, hsa-miR-6878-5p, hsa-miR-6880-5p, hsa-miR-6881-5p, hsa-miR-6882-3p, hsa-miR-6882-5p, hsa-miR-6883-5p, hsa-miR-6884-3p, hsa-miR-6884-5p, hsa-miR-6889-3p, hsa-miR-6889-5p, hsa-miR-6890-3p, hsa-miR-6891-3p, hsa-miR-6891-5p, hsa-miR-6892-3p, hsa-miR-6893-3p, hsa-miR-6893-5p, hsa-miR-6894-3p,
hsa-miR-7-5p, hsa-miR-7106-5p, hsa-miR-711, hsa-miR-7110-3p, hsa-miR-7110-5p, hsa-miR-7151-3p, hsa-miR-7152-5p, hsa-miR-7153-5p, hsa-miR-7156-3p, hsa-miR-7160-5p, hsa-miR-7162-5p, hsa-miR-744-3p, hsa-miR-744-5p, hsa-miR-759, hsa-miR-761, hsa-miR-764, hsa-miR-765, hsa-miR-766-3p, hsa-miR-766-5p, hsa-miR-769-3p, hsa-miR-7703, hsa-miR-7705, hsa-miR-7843-3p, hsa-miR-7845-5p, hsa-miR-7847-3p,
hsa-miR-7977, hsa-miR-8068, hsa-miR-8071, hsa-miR-8081, hsa-miR-8085, hsa-miR-8087, hsa-miR-8485, hsa-miR-873-5p, hsa-miR-877-3p, hsa-miR-877-5p, hsa-miR-887-5p, hsa-miR-891a-3p, hsa-miR-9-3p, hsa-miR-9-5p, hsa-miR-922, hsa-miR-92a-2-5p, hsa-miR-92a-3p, hsa-miR-92b-3p, hsa-miR-93-5p, hsa-miR-937-5p, hsa-miR-939-3p, hsa-miR-940, hsa-miR-95-5p, hsa-miR-9500, hsa-miR-98-5p,
hsa-miR-99a-3p, hsa-miR-99a-5p, hsa-miR-99b-3p, hsa-miR-99b-5p
